Organism: Homo sapiens
Source: Harmonizome dataset Pathway Commons Protein-Protein Interactions
Set type: interacting protein
Association: protein-protein associations from low-throughput or high-throughput protein-protein interaction data
Measurement: association by data aggregation

Genes (1):
- SEMA7A (semaphorin 7A (JohnMiltonHagen blood group))

Gene set: PLXNC1
plexin C1. This gene encodes a member of the plexin family. Plexins are transmembrane receptors for semaphorins, a large family of proteins that regulate axon guidance, cell motility and migration, and the immune response. The encoded protein and its ligand regulate melanocyte adhesion, and viral semaphorins may modulate the immune response by binding to this receptor. The encoded protein may be a tumor suppressor protein for melanoma. Alternatively spliced transcript variants have been observed for this gene. [provided by RefSeq, Jan 2011] (NCBI Entrez Gene Database, 10154)
Link: http://www.ncbi.nlm.nih.gov/gene/10154
